# TUBG2

Organism: Homo sapiens
Source: miEAA, NPInter mature

microRNAs (2):
hsa-miR-532-3p, hsa-miR-6835-3p
